Gene list: GOBP_LIPOPROTEIN_METABOLIC_PROCESS
Species: Mus musculus
Database: MSigDB 2026.2.Mm, GO biological process
Description: lipoprotein metabolic process
Exact source: GO:0042157

Members (108):
Zdhhc17, Zdhhc8, Zdhhc15, Nmt2, Wipi2, Lypla1, Rab3gap2, Ulk1, Apold1, Zdhhc12, Ppara, Zdhhc16, Alox12b, Abhd10, Apol11b, Zdhhc11, Apol6, Zdhhc23, Zdhhc14, Atg5, Apol9a, Abhd17c, Apobec1, Npc1l1, Gpr146,
Apol9b, Ppm1b, Lep, Apom, Apoc1, Samd1, Lipg, Irgm1, Apol8, Ctsd, Zdhhc3, Glul, Atg16l1, Pik3c3, Zdhhc19, Apoa4, Ugcg, Fabp1, Notum, Apol7a, Apob, Mboat4, Lyplal1, Apol7e, Porcn,
Angptl8, Atg101, Ppt1, Apol11a, Itgav, Rabl3, Lipa, Atm, Apol7b, Olr1, Apod, Col6a1, Zdhhc18, Etnppl, Dgat2, Apoe, Atg13, Map6d1, Zdhhc1, Scp2, Zdhhc9, Apol10a, Irgm2, Zdhhc21, Rab3gap1,
Zdhhc5, Hhatl, Svip, Nmt1, Abhd17b, Zdhhc2, Ppm1a, Atg10, Rb1cc1, Selenok, Apoc3, Mttp, Lcat, Clip3, Igtp, Pemt, Hhat, Apoa5, Pcsk9, Atg7, Apoa1, Zdhhc20, Apol10b, Itgb3, Apoa2,
Apoc2, Zdhhc6, Apol7c, Abca1, Zdhhc22, Abhd17a, Ldlr, Zdhhc7
